Organism: Homo sapiens
Source: ChEA3 tissue library, endocrine glands
Content: genes co-expressed with the factor in samples of this tissue

Co-expressed genes (300):
KLRG1 UTS2B ZNF90P1 RP11-280O24.3 RP11-69M1.3 TBPL2 MTX1 RP11-382D8.5 RP11-254B13.4 RP11-560G2.2 C4BPA KCNC2 CYP4F22 CHRM2 GGTA1P ADGRG4 CTD-2301A4.1 ZNF584 DCC RP11-522B15.6 RP11-745A24.2 CACNA1G VMAC HNRNPA1P40 GCC1
ALDH8A1 NUCLEOLINP1 RP11-209A2.1 RP11-606M12.1 CHL1 CA14 MSANTD1 MYT1L ZNF492 TACR2 GOLGA6L22 ZNF321P TLR6 DUXAP7 FAM174C ZDHHC12 B9D1 SRRD CTC-512J14.7 GMEB1 ZNF660 CD180 GADD45G SLC38A9 LYSET
CTD-2184D3.1 TBC1D27P DHRS7B DNASE1L3 TNIP3 RP11-503N18.5 CACNA1F CXorf38 TFIP11 WASH2P ENTREP3 MRPL14 PPP1R14A GPR12 TUBBP1 SYT9 MTCO1P14 GRIA3 OAS1 MRPS9 GFRAL MYB DHX29 CTD-2062F14.2 NDUFA8
TRPM8 TMPRSS3 RNASEH2C MRPL24 CHEK2 DCAKD USP38 NFKB1 ELOCP33 DAMA-236L13.20 RP11-404O13.4 ZNF18 CCDC157 ZNF425 CD2BP2 ICA1L SCHIP1 SAMD15 PHKG2 SLC61A1 ZNF215 KIAA2012 MICOS13 B3GNT4 RP11-475C16.1
CTD-2545G14.7 RIMKLA WDR89 P4HA3 GADL1 HSD17B2 KLF4 PIGW PITPNA TMEM156 CACNB4 MRE11 ZNF780A NPAS3 DECR2 MYOZ3 HFE RP11-353H3.1 HDAC4 RPL29P19 RTL8C CCDC167 CORO7 DPY19L2P2 ATP1B4
OSBPL6 COMMD3 ZNF684 STAC2 DADB-127H9.10 ZNF404 EFCAB12 WASL RP11-386I23.1 ACTG1P17 TMEM67 ARMH4 SEC14L3 SLC23A3 TNFRSF17 RP11-124D2.7 AURKAIP1 NDN HDHD5 PAG1 ARSB RP3-370M22.8 FAM216A TRIM34 METTL8
DNAJC24 IAPP ACSS2 AC073065.3 SYT17 NDUFAF3 TP53I13 NALF1 COL21A1 POLN SLC30A10 GPRIN3 OSTC PSMA1 RP11-10O17.1 GABRA2 ANKRD62 RALBP1 ASB18 C4BPB AMPD3 LYRM7 SSR2 CFAP97D1 COMMD3-BMI1
RP11-425L10.1 BCL2L15 HYLS1 RNF125 RP11-465B22.3 RP11-134G8.6 SMC5 STAG1 TEDDM1 DLEU1 RP11-270M14.1 CSNK2B FLAD1 HMGB1P39 BGN FAM204A USP6 SPRYD7 IL1RAP HSD3B7 ZNF493 MIS12 SYTL4 SRD5A1 RRM2
RFX2 RP11-15G8.1 AC006386.1 AC012005.1 NGEF CA5A DGUOK RPSAP75 ZNF169 SELENOH ZNF385C ZNF519 OPRK1 EIF4E2 FDPSP8 SARDH ST3GAL2 SCAND2P ZNF573 ZNF774 MOV10L1 ZNF396 EPHA10 RPL23AP82 KRT18P59
FAM180A TIMM21 RP1-283E3.4 MTCO2P12 RIC3 STAT1 MTRNR2L7 POU5F1 TMEM154 SYDE2 PLEKHG2 ZNF7 NAALADL2 SPAAR RDH16 FXN TMIGD2 AFF3 RPSAP15 FABP2 ZNF707 RP11-848P1.9 FZD3 NUAK2 RASL10B
PRR19 WDR54 CLDN12 RPS6KB1 NWD1 EXO5 NSUN5P2 ZFP92 DHODH TJAP1 NOS1 ROCK1P1 CTD-2026D20.3 RP11-402K9.1 RP5-994D16.11 DYNLT3 TMEM115 ARMC10 RPL13P12 L1TD1 GPR173 NUDT6 POGLUT1 BCAR3 PIK3CD
ERI3 ZBED5 POLR2D CTSW PLXDC1 RRN3P1 ATP7A UFD1 HPSE AC010886.2 EHHADH PACRGL PPP2R1B DDX11 DNAJC7 CCDC117 GPALPP1 GABRA3 KBTBD12 NOTCH4 SLC25A33 AC129778.2 CTD-2192J16.15 CHCHD3 CNPY4

Transcription factor: SCML4 (Scm polycomb group protein like 4)
